Organism: Homo sapiens
Source: miEAA, miRPathDB GO Molecular function mature

microRNAs (3):
hsa-miR-125a-5p, hsa-miR-146a-5p, hsa-miR-223-3p

microRNA set: CCR5 chemokine receptor binding
